# Embryonal Nuclear Cataract (Disorder)

Organism: Homo sapiens
Source: Harmonizome dataset DisGeNET Gene-Disease Associations
Set type: disease
Association: gene-disease associations curated from genetic association studies
Measurement: genetic association by data aggregation from genome-wide association and other genetic association studies

Genes (16):
FTL, NHS, CRYGC, CRYBB1, WFS1, CHMP4B, HSF4, CFAP410, CRYGD, CRYBA1, MIP, CRYAA, GJA8, GJA3, BFSP1, CRYBB3

Link: https://www.disgenet.org/browser/0/1/0/C0158551
